Organism: Homo sapiens
Source: Harmonizome dataset GeneRIF Biological Term Annotations
Set type: biological term
Association: gene-biological term associations from literature-supported statements describing functions of genes
Measurement: association by literature curation

Genes (65):
- ACE (angiotensin I converting enzyme)
- ACE2 (angiotensin converting enzyme 2)
- C3 (complement C3)
- CAV1 (caveolin 1)
- CCL2 (C-C motif chemokine ligand 2)
- CCN2 (cellular communication network factor 2)
- CD248 (CD248 molecule)
- CD40LG (CD40 ligand)
- CD80 (CD80 molecule)
- CD86 (CD86 molecule)
- CDC42 (cell division cycle 42)
- CRP (C-reactive protein)
- CXCL10 (C-X-C motif chemokine ligand 10)
- CXCL16 (C-X-C motif chemokine ligand 16)
- CYLD (CYLD lysine 63 deubiquitinase)
- ECT2 (epithelial cell transforming 2)
- EPO (erythropoietin)
- F2RL1 (F2R like trypsin receptor 1)
- FABP1 (fatty acid binding protein 1)
- FGF23 (fibroblast growth factor 23)
- FLT1 (fms related receptor tyrosine kinase 1)
- GREM1 (gremlin 1, DAN family BMP antagonist)
- HLA-DQA1 (major histocompatibility complex, class II, DQ alpha 1)
- HLA-DQB1 (major histocompatibility complex, class II, DQ beta 1)
- HLA-DRB1 (major histocompatibility complex, class II, DR beta 1)
- HMOX1 (heme oxygenase 1)
- IGF1 (insulin like growth factor 1)
- IL6ST (interleukin 6 cytokine family signal transducer)
- ITGA3 (integrin subunit alpha 3)
- KITLG (KIT ligand)
- KL (klotho)
- LCN2 (lipocalin 2)
- MIR200B (microRNA 200b)
- MMP7 (matrix metallopeptidase 7)
- NES (nestin)
- NOTCH3 (notch receptor 3)
- OLR1 (oxidized low density lipoprotein receptor 1)
- PDGFD (platelet derived growth factor D)
- PHB1 (prohibitin 1)
- PRKCB (protein kinase C beta)
- PTGS2 (prostaglandin-endoperoxide synthase 2)
- RAC1 (Rac family small GTPase 1)
- RHOA (ras homolog family member A)
- SDC2 (syndecan 2)
- SERPINE1 (serpin family E member 1)
- SGK1 (serum/glucocorticoid regulated kinase 1)
- SLC13A3 (solute carrier family 13 member 3)
- SMAD6 (SMAD family member 6)
- SOCS1 (suppressor of cytokine signaling 1)
- SOCS3 (suppressor of cytokine signaling 3)
- STAT1 (signal transducer and activator of transcription 1)
- STAT3 (signal transducer and activator of transcription 3)
- TCF7L2 (transcription factor 7 like 2)
- TGFB1 (transforming growth factor beta 1)
- THG1L (tRNA-histidine guanylyltransferase 1 like)
- TIMP1 (TIMP metallopeptidase inhibitor 1)
- TLR4 (toll like receptor 4)
- TLR9 (toll like receptor 9)
- TNFRSF12A (TNF receptor superfamily member 12A)
- TNFSF12 (TNF superfamily member 12)
- TP53RK (TP53 regulating kinase)
- USF2 (upstream transcription factor 2, c-fos interacting)
- VCAM1 (vascular cell adhesion molecule 1)
- VIM (vimentin)
- WNT4 (Wnt family member 4)

Gene set: tubulointerstitial
